Organism: Saccharomyces cerevisiae S288C
Source: Gene Ontology annotations
Aspect: biological process
Evidence codes: IMP mutant phenotype

Genes annotated directly (1):
- HRR25 (serine/threonine protein kinase HRR25): involved in, IMP PMID:26195667

GO term: regulation of vesicle fusion with Golgi apparatus
Any process that modulates the frequency, rate or extent of vesicle fusion with Golgi apparatus.
Identifier: GO:0106214
Parent terms: is a regulation of vesicle fusion; is a regulation of Golgi organization
Regulates: regulates vesicle fusion with Golgi apparatus
